Disease: atopic dermatitis 2
Species: Homo sapiens
Database: Rat Genome Database disease ontology annotations
Description: An atopic dermatitis conferred by variation in the FLG gene on chromosome 1q21.
Identifier: DOID:0110098
Synonyms: ATOD2
Parent terms: is a atopic dermatitis
Evidence codes: EXP inferred from experiment; IAGP association of genotype and phenotype; ISS sequence or structural similarity

Genes annotated directly (1):
- FLG (filaggrin): EXP from CTD; ISS from MouseDO | susceptibility, IAGP from OMIM
